succinate-CoA ligase (ADP-forming) activity
Macaca mulatta, Gene Ontology annotations

Catalysis of the reaction: ATP + succinate + CoA = ADP + succinyl-CoA + phosphate.

Identifier: GO:0004775
Parent terms: is a succinate-CoA ligase activity
Aspect: molecular function
Evidence codes: IBA biological aspect of ancestor; IEA electronic annotation

Genes annotated directly (3):
- SUCLA2 (succinate-CoA ligase ADP-forming subunit beta): enables, IBA; IEA | contributes to, IEA
- SUCLG1 (succinate-CoA ligase GDP/ADP-forming subunit alpha): enables, IEA; IBA
- SUCLG2 (succinate-CoA ligase GDP-forming subunit beta): enables, IEA

Shown not to apply (1):
- SUCLG2 : enables, IBA
